Organism: Homo sapiens
Source: Enrichr library Rare Diseases GeneRIF Gene Lists
Set type: genes associated with a disease
Resource: https://www.ncbi.nlm.nih.gov/gene/about-generif

Genes (107):
- ACKR1 (atypical chemokine receptor 1 (Duffy blood group))
- ADAMTS13 (ADAM metallopeptidase with thrombospondin type 1 motif 13)
- ADIPOQ (adiponectin, C1Q and collagen domain containing)
- ADORA2A (adenosine A2a receptor)
- ADORA2B (adenosine A2b receptor)
- AHSP (alpha hemoglobin stabilizing protein)
- AMMECR1 (AMMECR nuclear protein 1)
- ANK1 (ankyrin 1)
- APOB (apolipoprotein B)
- APOE (apolipoprotein E)
- APOL1 (apolipoprotein L1)
- ATRX (ATRX chromatin remodeler)
- BACH1 (BTB domain and CNC homolog 1)
- BCAM (basal cell adhesion molecule (Lutheran blood group))
- BCL11A (BCL11 transcription factor A)
- CAT (catalase)
- CCR5 (C-C motif chemokine receptor 5)
- CD36 (CD36 molecule (CD36 blood group))
- CD55 (CD55 molecule (Cromer blood group))
- CDAN1 (codanin 1)
- CHI3L1 (chitinase 3 like 1)
- CRP (C-reactive protein)
- CST3 (cystatin C)
- CTLA4 (cytotoxic T-lymphocyte associated protein 4)
- CYP2C19 (cytochrome P450 family 2 subfamily C member 19)
- DAXX (death domain associated protein)
- EDN1 (endothelin 1)
- EPB41 (erythrocyte membrane protein band 4.1)
- EPO (erythropoietin)
- F2 (coagulation factor II, thrombin)
- F5 (coagulation factor V)
- FGF23 (fibroblast growth factor 23)
- FLT1 (fms related receptor tyrosine kinase 1)
- FOXO3 (forkhead box O3)
- G6PD (glucose-6-phosphate dehydrogenase)
- GATA1 (GATA binding protein 1)
- GDF15 (growth differentiation factor 15)
- GSTM1 (glutathione S-transferase mu 1)
- GSTP1 (glutathione S-transferase pi 1)
- GSTT1 (glutathione S-transferase theta 1)
- HAMP (hepcidin antimicrobial peptide)
- HBA1 (hemoglobin subunit alpha 1)
- HBA2 (hemoglobin subunit alpha 2)
- HBB (hemoglobin subunit beta)
- HBBP1 (hemoglobin subunit beta pseudogene 1)
- HBD (hemoglobin subunit delta)
- HBE1 (hemoglobin subunit epsilon 1)
- HBG1 (hemoglobin subunit gamma 1)
- HBG2 (hemoglobin subunit gamma 2)
- HBS1L (HBS1 like translational GTPase)
- HFE (homeostatic iron regulator)
- HIF1A (hypoxia inducible factor 1 subunit alpha)
- HLA-DQB1 (major histocompatibility complex, class II, DQ beta 1)
- HMGB1 (high mobility group box 1)
- HMOX1 (heme oxygenase 1)
- HP (haptoglobin)
- ICAM1 (intercellular adhesion molecule 1)
- ICAM4 (intercellular adhesion molecule 4 (Landsteiner-Wiener blood group))
- IFNL3 (interferon lambda 3)
- IGF1 (insulin like growth factor 1)
- IL10 (interleukin 10)
- IL18 (interleukin 18)
- IL1B (interleukin 1 beta)
- IL6 (interleukin 6)
- KCNN4 (potassium calcium-activated channel subfamily N member 4)
- KLF1 (KLF transcription factor 1)
- MIR210 (microRNA 210)
- MIR301A (microRNA 301a)
- MIR486-1 (microRNA 486-1)
- MTHFR (methylenetetrahydrofolate reductase)
- MYB (MYB proto-oncogene, transcription factor)
- NFKB1 (nuclear factor kappa B subunit 1)
- NOS3 (nitric oxide synthase 3)
- NT5C3A (5'-nucleotidase, cytosolic IIIA)
- PGF (placental growth factor)
- PIEZO1 (piezo type mechanosensitive ion channel component 1 (Er blood group))
- PKLR (pyruvate kinase L/R)
- PLA2G7 (phospholipase A2 group VII)
- PON1 (paraoxonase 1)
- PPARG (peroxisome proliferator activated receptor gamma)
- PRDX2 (peroxiredoxin 2)
- RHAG (Rh associated glycoprotein)
- RHCE (Rh blood group CcEe antigens)
- SEC23A (SEC23 homolog A, COPII component)
- SEC23B (SEC23 homolog B, COPII component)
- SELP (selectin P)
- SERPINE1 (serpin family E member 1)
- SLC40A1 (solute carrier family 40 member 1)
- SLC4A1 (solute carrier family 4 member 1 (Diego blood group))
- SLCO1B1 (solute carrier organic anion transporter family member 1B1)
- SOX6 (SRY-box transcription factor 6)
- SPTA1 (spectrin alpha, erythrocytic 1)
- SPTB (spectrin beta, erythrocytic)
- TFRC (transferrin receptor)
- TGFB1 (transforming growth factor beta 1)
- THBS1 (thrombospondin 1)
- TMPRSS6 (transmembrane serine protease 6)
- TNF (tumor necrosis factor)
- TNFRSF11B (TNF receptor superfamily member 11b)
- TNFSF11 (TNF superfamily member 11)
- TPI1 (triosephosphate isomerase 1)
- UGT1A (UDP glucuronosyltransferase family 1 member A complex locus)
- UGT1A1 (UDP glucuronosyltransferase family 1 member A1)
- VCAM1 (vascular cell adhesion molecule 1)
- VDR (vitamin D receptor)
- VEGFA (vascular endothelial growth factor A)
- ZBTB7A (zinc finger and BTB domain containing 7A)

Set: Congenital hemolytic anemia
